Gene list: B3GNT3
Species: Homo sapiens
Database: Harmonizome dataset Pathway Commons Protein-Protein Interactions
Description: UDP-GlcNAc:betaGal beta-1,3-N-acetylglucosaminyltransferase 3. This gene encodes a member of the beta-1,3-N-acetylglucosaminyltransferase family. This enzyme is a type II transmembrane protein and contains a signal anchor that is not cleaved. It prefers the substrates of lacto-N-tetraose and lacto-N-neotetraose, and is involved in the biosynthesis of poly-N-acetyllactosamine chains and the biosynthesis of the backbone structure of dimeric sialyl Lewis a. It plays dominant roles in L-selectin ligand biosynthesis, lymphocyte homing and lymphocyte trafficking. [provided by RefSeq, Jul 2008] (NCBI Entrez Gene Database, 10331)
Link: http://www.ncbi.nlm.nih.gov/gene/10331
Set type: interacting protein
Association: protein-protein associations from low-throughput or high-throughput protein-protein interaction data
Measurement: association by data aggregation

Genes (25):
ACAN, FMOD, KERA, LUM, MUC1, MUC12, MUC13, MUC15, MUC16, MUC17, MUC19, MUC2, MUC20, MUC21, MUC3A, MUC3B, MUC4, MUC5AC, MUC5B, MUC6, MUC7, MUCL1, OGN, OMD, PRELP
